Compound: FUSARIC ACID
Species: Homo sapiens
Database: Probes & Drugs

Targets (24):
- L3MBTL1 (L3MBTL histone methyl-lysine binding protein 1): biochemical pActivity 5.05
- PMP22 (peripheral myelin protein 22): biochemical pActivity 4.22
- KDM4E (lysine demethylase 4E): biochemical pActivity 5.0
- CHRM1 (cholinergic receptor muscarinic 1): biochemical pActivity 6.85
- TSHR (thyroid stimulating hormone receptor): biochemical pActivity 4.6
- NFO: biochemical pActivity 5.0
- AMPC: biochemical pActivity 5.0
- BLM (BLM RecQ like helicase): biochemical pActivity 8.49
- MEN1 (menin 1): biochemical pActivity 4.4
- CYP3A4 (cytochrome P450 family 3 subfamily A member 4): biochemical pActivity 4.6
- KMT2A (lysine methyltransferase 2A): biochemical pActivity 4.4
- MAPT (microtubule associated protein tau): biochemical pActivity 5.1
- ALDH1A1 (aldehyde dehydrogenase 1 family member A1): biochemical pActivity 5.88
- FBXO3 (F-box protein 3): biochemical pActivity 5.0
- TDP1 (tyrosyl-DNA phosphodiesterase 1): biochemical pActivity 5.05
- PKM (pyruvate kinase M1/2): biochemical pActivity 6.6
- RORC (RAR related orphan receptor C): biochemical pActivity 5.05
- FFP: biochemical pActivity 4.4
- HIF1A (hypoxia inducible factor 1 subunit alpha): biochemical pActivity 5.2
- NFKB1 (nuclear factor kappa B subunit 1): biochemical pActivity 5.5
- CYP1A2 (cytochrome P450 family 1 subfamily A member 2): biochemical pActivity 4.5
- LMNA (lamin A/C): biochemical pActivity 5.15
- THPO (thrombopoietin): biochemical pActivity 5.7
- DBH (dopamine beta-hydroxylase): biochemical pActivity 6.83
